# regulation of transcription by RNA polymerase II

Organism: Bos taurus
Source: Gene Ontology annotations
Aspect: biological process
Further genes annotated only to more specific terms: 686
Evidence codes: IBA biological aspect of ancestor; IEA electronic annotation; ISS sequence or structural similarity

Any process that modulates the frequency, rate or extent of transcription mediated by RNA polymerase II.

Genes annotated directly (13):
- MED26 (mediator complex subunit 26): involved in, IEA; ISS; IBA
- RFX2 (regulatory factor X2): involved in, ISS; IBA
- REPIN1 (replication initiator 1): involved in, ISS; IBA
- CEBPB (CCAAT enhancer binding protein beta): involved in, IEA; ISS; IBA
- INHBA (inhibin subunit beta A): involved in, ISS; IEA
- NFE2L1 (NFE2 like bZIP transcription factor 1): involved in, IEA; IBA; ISS PMID:20385086
- BRCA1 (BRCA1 DNA repair associated): involved in, IEA; ISS
- VRTN (vertebrae development associated): involved in, ISS; IBA
- PRKCB (protein kinase C beta): involved in, ISS; IEA
- STAT3 (signal transducer and activator of transcription 3): involved in, IBA; ISS
- URI1 (URI1 prefoldin like chaperone): involved in, IEA; ISS
- HMGB2 (high mobility group box 2): involved in, ISS; IEA
- CCNH (cyclin H): involved in, IEA; ISS

Genes annotated directly: involved in, IEA (224):
HOXC4, CCNL1, LOC112441581, TSC22D3, ATP2B4, ZNF750, FOXH1, GATA6, PSMC5, SMAD3, MED10, STOX1, LOC132344128, NR1H4, CDK7, CCNL2, MED13, TFCP2L1, SPDEF, ELK3, JDP2, FOXR1, DLX3, BCL11B, POU3F1,
THRA, CTDSP1, CTDSP2, LOC787287, FUS, ELF2, CTDP1, FSTL3, RAD21, OGT, SUB1, UNCX, NKX2-5, NRIP1, LOC132344459, NHLH1, ATXN7L3, ZNF217, CDK19, EPOP, AMBRA1, HCFC2, CCNQ, HLF, SCRT2,
MED12L, ZFPM1, POU3F4, TCF7L2, ZNF143, SUPT5H, ZBTB47, DDX5, NFXL1, TAF4B, ZNF219, JUN, MYT1L, SSU72, NKX2-3, ETV2, HMBOX1, RUNX3, POU3F2, SREBF1, PRRX1, MNAT1, RBPJ, GSX2, NPAS2,
CHD5, MED8, TEF, SOX4, HOXB3, ETV5, CCNT1, MZF1, NFE2L3, MED19, RBL1, MED18, A0ABI0P484, YY1, DLX1, ZNF536, MED13L, ZBTB46, BCL11A, ELF3, MED12, HOXD4, ZNF507, TAL2, E1BAB2,
CCNT2, HOXC13, CDK11, ASCL1, SFRP5, ZNF502, ELK4, HOXD12, ASCL2, SIX3, ATOH7, TFCP2, ZFX, SALL2, HOXD10, OTP, RB1, DHX9, PPARD, ZNF362, ZNF114, TSC22D1, DDX17, IRX4, POU2F2,
HOXA6, GATA3, ZNF341, SRY, NR1H3, ERG, A0A3Q1MFN8, HOXA4, GATA5, SPI1, SCAP, FEZF2, PAX4, TAF5, SRA1, HNF4A, ARID3C, HLX, NRF1, ZFPM2, HDAC1, RBPJL, ZNF280B, F1MBT9, TAF4,
HOXB6, LOC132344338, TAF9, HESX1, A0AAA9SV49, BPTF, NR3C1, E2F2, STOX2, DLX5, MED22, TSC22D4, EPC1, MBIP, GATA2, DBP, ETS1, KAT2A, SATB2, MED11, ETV3, NIPBL, GRHL1, VSX1, HOXD8,
SATB1, MNX1, PPARA, CCNK, HOXC12, CTR9, SCRT1, DYRK1A, TSC22D2, LOC112445820, GSC, DLX6, SOX17, ZBTB38, GABPA, ANHX, MED9, CUX1, LOC112441582, CDX1, RELA, IRF2, PPP2CA, STAT1, CGGBP1,
SUPT3H, RPAP2, HOXB9, NCK1, ID2, A0AAA9TJU8, TAF6, CDK1, CTDSPL, DGKQ, HRAS, GATA1, GATA4, CCNC, LHX1, KDM1A, PITX2, ATF2, CLOCK, ZBTB11, FOSB, RBL2, ZNF280C, HHEX

Genes annotated directly: involved in, IBA (518):
ACTL6B, AEBP2, AHRR, ALX3, ALX4, ANKRD1, ANKRD2, ARID1A, ARID1B, ARID4A, ARID4B, ARID5A, ARID5B, ARNT, ARNT2, ARX, ASCL4, ATF1, ATF4, ATF5, ATF7, ATMIN, BACH1, BACH2, BARHL1,
BARHL2, BARX1, BHLHA9, BRD9, BRPF1, BRPF3, BRWD1, BSX, CARF, CBFB, CC2D1B, CDC5L, CEBPD, CEBPE, CREB1, CREB3, CREB3L1, CREB3L3, CREB3L4, CREM, CRX, CSRNP1, CSRNP2, CSRNP3, CTBP1,
CTBP2, CUX2, DBX1, DBX2, DLX2, DMBX1, DMRT1, DMRT2, DMRTA1, DMRTA2, DMTF1, DRGX, E1BJ71, E1BMR6, E1BNS4, EBF2, EBF3, EGR1, EGR2, EGR4, EMX1, EMX2, EN1, EN2, ENY2,
EOMES, ESR1, ESR2, ESRRA, ESRRG, ESX1, EVX1, EVX2, F1MEW7, F1MNS7, F1N3X9, F1N7M4, FERD3L, FEZF1, FOXB1, FOXB2, FOXC2, FOXD2, FOXD3, FOXD4, FOXE3, FOXF1, FOXF2, FOXG1, FOXI2,
FOXI3, FOXJ1, FOXK1, FOXL1, FOXL2, FOXN1, FOXO1, FOXP1, FOXP2, FOXP4, FOXQ1, G3N1X6, G3N369, GBX1, GBX2, GCM1, GCM2, GFI1, GLI2, GLI3, GLI4, GLIS1, GPS2, GSC2, HAND1,
HAND2, HBP1, HDX, HIF1A, HIF3A, HINFP, HIVEP1, HIVEP2, HIVEP3, HMX1, HMX2, HMX3, HNRNPK, HOMEZ, HOPX, HOXA11, HOXA13, HOXA2, HOXA3, HOXA5, HOXA7, HOXB13, HOXB2, HOXB5, HOXB7,
HOXB8, HOXC10, HOXC11, HOXC5, HOXC6, HOXC8, HOXC9, HOXD11, HOXD13, HOXD3, HOXD9, HSF1, HSF4, IKZF3, IKZF4, IKZF5, IRF2BP2, IRF3, IRF5, IRF6, IRF8, ISX, JADE1, KAT6A, KAT6B,
KDM3A, KDM3B, KLF14, KLF16, KLF17, KLF2, KLF9, LBX1, LBX2, LEF1, LHX2, LHX4, LHX6, LHX8, LHX9, LIN9, LMX1A, LMX1B, LOC100139360, LOC100141128, LOC104968476, LOC104970105, LOC112441491, LOC112442214, LOC132342105,
LOC132342110, LOC509810, LOC536229, LOC618409, LOC618456, MAF, MAFA, MAFF, MAFG, MAFK, MAMLD1, MAMSTR, MAZ, MED21, MED27, MED29, MED31, MEN1, MESP1, MESP2, MIDEAS, MIXL1, MLLT10, MLLT6, MNT,
MRGBP, MSC, MSGN1, MSL3, MSX2, MXD1, MXD3, MYC, MYCL, MYCN, MYF5, MYF6, MYOD1, MYPOP, MYT1, NANOG, NFIB, NFYB, NFYC, NKRF, NKX1-1, NKX1-2, NKX2-2, NKX2-4, NKX2-6,
NKX2-8, NKX3-1, NKX3-2, NKX6-1, NKX6-2, NKX6-3, NOTO, NPAS1, NPAS4, NR2C1, NR4A1, NR4A2, NR4A3, NR5A1, NR5A2, NR6A1, NRL, NUPR2, ONECUT1, ONECUT3, OTX1, OTX2, OVOL1, PAX1, PAX2,
PAX3, PAX6, PAX8, PCBP4, PCGF3, PCGF5, PCGF6, PDX1, PEG3, PGR, PHF10, PHF6, PHIP, PHOX2A, PHOX2B, PITX1, PITX3, PLAGL2, POU1F1, POU2F3, POU4F1, POU4F2, POU4F3, POU5F1, POU6F1,
PRDM15, PRDM9, PROP1, PROX1, PROX2, PRRX2, PTF1A, PURB, Q09YL7, RAX, RAX2, RBAK, RCOR2, RFX4, RFX5, RFX6, RFXAP, RLF, RREB1, RRP1B, RUVBL2, SALL1, SALL4, SCX, SHOX,
SHOX2, SIM1, SIX1, SIX2, SIX4, SIX5, SIX6, SLC2A4RG, SMAD1, SMAD4, SMAD5, SMAD7, SMAD9, SMARCB1, SMARCD1, SMARCD2, SNAI3, SP110, SP2, SP5, SP9, ST18, STAT2, STAT5A, STAT5B,
STAT6, TADA1, TBR1, TBX10, TBX18, TBX20, TBX21, TBX22, TBX6, TCF12, TCF21, TCF23, TCF24, TCF3, TCF7, TCF7L1, TFDP1, TFE3, TFEB, TFEC, THAP1, THAP11, TLX1, TLX3, TNIP1,
TNIP2, TOX3, TOX4, TRERF1, TRIM33, TRIM66, TSHZ3, TWIST1, USP22, USP27X, VAX1, VAX2, VGLL1, VGLL2, VSX2, WDR5, ZBTB18, ZBTB3, ZBTB40, ZBTB41, ZBTB42, ZBTB44, ZBTB48, ZBTB7B, ZBTB7C,
ZBTB8A, ZBTB8B, ZBTB9, ZEB1, ZEB2, ZFHX2, ZFHX4, ZFP37, ZFP62, ZFP69, ZFP90, ZFY, ZHX2, ZHX3, ZIC1, ZIC2, ZIC5, ZKSCAN1, ZKSCAN2, ZKSCAN4, ZKSCAN5, ZKSCAN7, ZMIZ1, ZMIZ2, ZNF135,
ZNF146, ZNF148, ZNF154, ZNF165, ZNF174, ZNF177, ZNF18, ZNF181, ZNF184, ZNF19, ZNF197, ZNF202, ZNF205, ZNF211, ZNF212, ZNF227, ZNF248, ZNF263, ZNF274, ZNF275, ZNF276, ZNF296, ZNF300, ZNF304, ZNF311,
ZNF324, ZNF33B, ZNF34, ZNF345, ZNF350, ZNF354A, ZNF383, ZNF389, ZNF397, ZNF398, ZNF404, ZNF408, ZNF410, ZNF420, ZNF436, ZNF445, ZNF454, ZNF484, ZNF518A, ZNF518B, ZNF541, ZNF548, ZNF557, ZNF566, ZNF567,
ZNF568, ZNF570, ZNF572, ZNF574, ZNF580, ZNF581, ZNF599, ZNF608, ZNF614, ZNF619, ZNF621, ZNF623, ZNF629, ZNF639, ZNF646, ZNF648, ZNF660, ZNF668, ZNF672, ZNF683, ZNF691, ZNF697, ZNF7, ZNF70, ZNF704,
ZNF770, ZNF771, ZNF774, ZNF786, ZNF787, ZNF79, ZNF792, ZNF793, ZNF81, ZNF821, ZNF879, ZNF892, ZSCAN20, ZSCAN23, ZSCAN26, ZSCAN30, ZSCAN4, ZXDB

Genes annotated directly: involved in, IBA; IEA (24):
ZNF692, CEBPG, TADA3, IRF1, CDX2, SP4, FOXO6, ZBTB49, FOXK2, FOXP3, ZFP91, USF1, ZNF652, FOXE1, FOXA2, CDX4, ZFHX3, FOXA3, ZNF579, ZNF609, DEAF1, ZNF653, TBX2, FOXO3

Genes annotated directly: involved in, IEA; IBA (62):
FOSL1 FEV SPIB LYL1 ETV4 ETV3L ATF3 MED14 HOXB1 TADA2A ETV6 ERFL SPIC E2F3 FLI1 E2F7 NHLH2 NFYA EPC2 TAL1 E2F4 HOXA1 E2F5 FOS GRHL2
UBP1 HNF1B ELK1 NFE2L2 ERF MED6 ELF5 BATF2 ARID3A ELF4 FOSL2 HOXD1 EHF ETV1 NFE2 CEBPA E2F1 ELF1 E2F8 MED17 BATF ETS2 E2F6 TAF7 NOBOX
BATF3 GRHL3 MED4 MED7 MED20 MED1 ARID3B HNF1A G3MYD1 POU3F3 TADA2B MSX1

Genes annotated directly: involved in, ISS (9):
SOD2, PKN1, PPARG, SIRT7, SMARCAL1, USP16, NEDD8, ELP4, ELP3

Identifier: GO:0006357
Synonyms: regulation of transcription from Pol II promoter; regulation of transcription from RNA polymerase II promoter
Parent terms: is a regulation of DNA-templated transcription
Regulates: regulates transcription by RNA polymerase II
Child terms with annotated genes: negative regulation of transcription by RNA polymerase II (525); carbon catabolite regulation of transcription from RNA polymerase II promoter (4); positive regulation of transcription by RNA polymerase II (701); regulation of transcription initiation by RNA polymerase II (31); regulation of snRNA transcription by RNA polymerase II (4)
